Organism: Homo sapiens
Source: miEAA, miRPathDB GO Molecular function mature

microRNAs (1):
- hsa-miR-491-5p

microRNA set: sodium:chloride symporter activity
